# Zdhhc17

Organism: Mus musculus
Source: miEAA, miRTarBase mature

microRNAs (2):
mmu-miR-34b-5p, mmu-miR-181a-5p
